# microphthalmia

Organism: Rattus norvegicus
Source: Alliance of Genome Resources disease annotations
Evidence codes: IAGP association of genotype and phenotype; IEA electronic annotation; IMP mutant phenotype

An eye disease where one or both eyeballs are abnormally small.

Associated genes (23):
- Adamts18 (ADAM metallopeptidase with thrombospondin type 1 motif, 18): implicated via orthology, IEA based on ADAMTS18 (Hsa)
- Gja8 (gap junction protein, alpha 8): implicated, IAGP (Gja8<m1Cub>) PMID:18470322; IAGP PMID:18470322
- Hccs (holocytochrome c synthase): implicated via orthology, IEA based on CYC3 (Sce), HCCS (Hsa), Hccs (Mmu)
- Disp1 (dispatched RND transporter family member 1): implicated via orthology, IEA based on DISP1 (Hsa)
- Mab21l2 (mab-21 like 2): implicated via orthology, IEA based on mab-21 (Dme)
- Ralbp1l1 (ralA binding protein 1 like 1): implicated via orthology, IEA based on Ralbp1 (Mmu)
- Ralbp1 (ralA binding protein 1): implicated via orthology, IEA based on Ralbp1 (Mmu)
- Mab21l1 (mab-21 like 1): implicated via orthology, IEA based on mab-21 (Dme)
- Mfrp (membrane frizzled-related protein): implicated via orthology, IEA based on MFRP (Hsa)
- Cryba1 (crystallin, beta A1): implicated, IMP PMID:15721615; IMP (Cryba1<Nuc1Dbsa>) PMID:15721615
- Mitf (melanocyte inducing transcription factor): implicated via orthology, IEA based on MITF (Hsa)
- Gdf6 (growth differentiation factor 6): implicated via orthology, IEA based on gdf6a (Dre)
- Gja1 (gap junction protein, alpha 1): implicated via orthology, IEA based on GJA1 (Hsa)
- Arhgap6 (Rho GTPase activating protein 6): implicated via orthology, IEA based on Arhgap6 (Mmu)
- Stau2 (staufen double-stranded RNA binding protein 2): implicated, IMP PMID:22940085
- Pax6 (paired box 6): implicated, IAGP PMID:7981749 | implicated via orthology, IEA based on PAX6 (Hsa)
- Lrp5 (LDL receptor related protein 5): implicated via orthology, IEA based on LRP5 (Hsa)
- Crim1 (cysteine rich transmembrane BMP regulator 1): implicated via orthology, IEA based on crim1 (Dre)
- Smg9 (SMG9 nonsense mediated mRNA decay factor): implicated via orthology, IEA based on SMG9 (Hsa)
- Trpm3 (transient receptor potential cation channel, subfamily M, member 3): implicated via orthology, IEA based on Trpm3 (Mmu)
- Smchd1 (structural maintenance of chromosomes flexible hinge domain containing 1): implicated via orthology, IEA based on SMCHD1 (Hsa)
- Mid1 (midline 1): implicated via orthology, IEA based on Mid1 (Mmu)
- Rbm24 (RNA binding motif protein 24): implicated via orthology, IEA based on rbm24a (Dre)

Further genes annotated to more specific terms (21):
Rax, Myrf, Six6, Otx2, Vsx2, Rarb, Sox2, Stra6, Bmp4, Nhs, Naa10, Vax1, Hmgb3l1, Hmgb3, Bcor, Alx1, Tmem98, Prss56, Hdac6, Aldh1a3, Gdf3

Identifier: DOID:10629
Synonyms: anophthalmia/microphthalmia; microphthalmos
Parent terms: is a eye disease; is a Eye Abnormalities
Child terms with annotated genes: nanophthalmos (4); optic disc anomalies with retinal and/or macular dystrophy (1); syndromic microphthalmia (13); isolated microphthalmia (7); frontonasal dysplasia 3 (1); cataract 40 (1); chondrodysplasia with platyspondyly, distinctive brachydactyly, hydrocephaly, and microphthalmia (1)
